Toll-like receptor 2 binding
Canis lupus familiaris, Gene Ontology annotations

Binding to a Toll-like 2 protein, a pattern recognition receptor that binds microbial pattern motifs to initiate an innate immune response.

Identifier: GO:0035663
Synonyms: TLR2 binding
Parent terms: is a Toll-like receptor binding
Aspect: molecular function
Evidence codes: IBA biological aspect of ancestor; IEA electronic annotation

Genes annotated directly (2):
- TIRAP (TIR domain containing adaptor protein): enables, IEA
- TLR1 (toll like receptor 1): enables, IBA; IEA
